GO term: MHC class Ib receptor activity
Species: Macaca mulatta
Database: Gene Ontology annotations
Description: Combining with an MHC class Ib protein complex and transmitting the signal from one side of the membrane to the other to initiate a change in cell activity. Class Ib here refers to non-classical class I molecules, such as those of the CD1 or HLA-E gene families.
Identifier: GO:0032394
Parent terms: is a transmembrane signaling receptor activity; is a immune receptor activity
Child terms with annotated genes: inhibitory MHC class Ib receptor activity (2); activating MHC class Ib receptor activity (2)
Aspect: molecular function
Evidence codes: IBA biological aspect of ancestor; IEA electronic annotation

Genes annotated directly (6):
- CD160 (CD160 molecule): enables, IEA
- KIR2DL4 (killer cell immunoglobulin like receptor, two Ig domains and long cytoplasmic tail 4): enables, IBA
- KIR3DL12 (killer-cell Ig-like receptor KIR3DL12): enables, IBA
- KIR3DL21 (killer cell immunoglobulin-like receptor, three domains, long cytoplasmic tail, 21): enables, IBA
- KLRC2 (killer cell lectin like receptor C2): enables, IEA
- KLRK1 (killer cell lectin like receptor K1): enables, IEA

Further genes annotated to more specific terms (3):
- KLRC1 (killer cell lectin like receptor C1)
- F6S178
- KLRD1 (killer cell lectin like receptor D1)
